Organism: Sulfolobus acidocaldarius DSM 639
Source: iModulonDB, dataset modulome
Method: independent component analysis of an RNA expression compendium
Expression variance explained: 0.40%

Member genes:
- thiC (SACI_RS00650): phosphomethylpyrimidine synthase ThiC (thiamin) [Coenzyme transport and metabolism]
- thi4_2 (SACI_RS04090): thiazole biosynthesis protein [Coenzyme transport and metabolism]
- Saci_0855 (SACI_RS11600): TRASH domain-containing protein
- ubiX (SACI_RS04095): UbiX family flavin prenyltransferase [Coenzyme transport and metabolism]
- Saci_1038 (SACI_RS04960): ABC transporter substrate-binding protein [Amino acid transport and metabolism]
- Saci_1124 (SACI_RS05360): CopG/RHH family transcriptional regulator
- Saci_1709 (SACI_RS11700): TRASH domain-containing protein [Function unknown]
- SACI_RS08600: hypothetical protein [Transcription]
- SACI_RS08980: hypothetical protein
- SACI_RS11940: hypothetical protein
- SACI_RS11725: hypothetical protein
- Saci_1947 (SACI_RS09400): hypothetical protein
- Saci_2069 (SACI_RS10005): metal-sulfur cluster assembly factor [Function unknown]
- Saci_2110 (SACI_RS10200): MFS transporter [Carbohydrate transport and metabolism]

iModulon: Thiamin iModulon
Category: Vitamin B
